Organism: Homo sapiens
Source: Gene Ontology annotations
Aspect: biological process
Evidence codes: NAS non-traceable author statement

Genes annotated directly (1):
- TNFAIP3 (TNF alpha induced protein 3): involved in, NAS PMID:16816117

Further genes annotated to more specific terms (13):
- ALOX5 (arachidonate 5-lipoxygenase)
- FOXC2 (forkhead box C2)
- HTN1 (histatin 1)
- MIR1298 (microRNA 1298)
- MIR200B (microRNA 200b)
- MIR34A (microRNA 34a)
- MIR451A (microRNA 451a)
- SERPINE1 (serpin family E member 1)
- SLC12A2 (solute carrier family 12 member 2)
- SMOC2 (SPARC related modular calcium binding 2)
- TNF (tumor necrosis factor)
- VEGFB (vascular endothelial growth factor B)
- XBP1 (X-box binding protein 1)

GO term: regulation of vascular wound healing
Any process that modulates the rate, frequency, or extent of blood vessel formation when new vessels emerge from the proliferation of pre-existing blood vessels and contribute to the series of events that restore integrity to damaged vasculature.
Identifier: GO:0061043
Parent terms: is a regulation of angiogenesis; is a regulation of wound healing
Regulates: regulates vascular wound healing
Child terms with annotated genes: positive regulation of vascular wound healing (6); negative regulation of vascular wound healing (7)
